Curated Gene Ontology annotations of one organism
Evidence codes: ISS sequence or structural similarity

glycerol kinase activity (molecular function, GO:0004370)
- glpK (Glycerol kinase): enables, ISS

ribonucleoside triphosphate phosphatase activity (molecular function, GO:0017111)
- Sbal195_3676 (Inosine/xanthosine triphosphatase): enables, ISS

transaldolase activity (molecular function, GO:0004801)
- tal (Transaldolase): enables, ISS

glycerol metabolic process (biological process, GO:0006071)
- glpK: involved in, ISS

Organism: Shewanella baltica OS195
